Cell type: Endothelial cells, Adipose
Species: Homo sapiens
Database: singleCellBase
Subtypes: Classical Endothelial cells; MicroVascular endothelial cells; Lymphatic endothelial cells (LECs)
Papers: Identification of a mesenchymal progenitor cell hierarchy in adipose tissue | Single-cell analysis of Human adipose tissue identifies depot and disease specific cell types
Tissue: Adipose

Markers, PMID 31023895 (3):
- F3 (coagulation factor III, tissue factor)
- FMO2 (flavin containing dimethylaniline monoxygenase 2)
- CLEC11A (C-type lectin domain containing 11A)

Markers, PMID 32066997 (2):
- SELENOW (selenoprotein W)
- GNG11 (G protein subunit gamma 11)

Markers, PMID 32066997 (11):
ACKR1 ADAMTS9 ICAM1 PECAM1 PLVAP SELE STING1 TFPI TM4SF1 VCAM1 VWF

Markers, PMID 32066997 (5):
CD36 LGALS1 GPX3 RBP7 FABP4

Markers, PMID 32066997 (1):
- LYVE1 (lymphatic vessel endothelial hyaluronan receptor 1)
